Organism: Homo sapiens
Source: miEAA, miRTarBase mature

microRNAs (34):
- hsa-miR-1231
- hsa-miR-124-3p
- hsa-miR-150-5p
- hsa-miR-1976
- hsa-miR-21-5p
- hsa-miR-29b-1-5p
- hsa-miR-29b-2-5p
- hsa-miR-3120-5p
- hsa-miR-3187-3p
- hsa-miR-3691-3p
- hsa-miR-3940-5p
- hsa-miR-4267
- hsa-miR-4279
- hsa-miR-4421
- hsa-miR-4507
- hsa-miR-4701-5p
- hsa-miR-4722-3p
- hsa-miR-4755-3p
- hsa-miR-516b-5p
- hsa-miR-548s
- hsa-miR-5588-3p
- hsa-miR-5699-3p
- hsa-miR-588
- hsa-miR-6128
- hsa-miR-627-5p
- hsa-miR-6727-3p
- hsa-miR-6736-3p
- hsa-miR-6747-3p
- hsa-miR-6748-3p
- hsa-miR-6778-3p
- hsa-miR-6814-5p
- hsa-miR-7977
- hsa-miR-8081
- hsa-miR-937-5p

microRNA set: CORO2A
